Kinase: PEAK1 (pseudopodium enriched atypical kinase 1)
Organism: Homo sapiens
Source: KEA3, prePPI library
Content: binding partners predicted by PrePPI

Interacting proteins (202):
MTNR1B, SIK3, PLK3, TGFBR1, PRKACB, TRIO, TSSK1B, TRAF6, SMAD3, PRKCZ, EGFR, PRKCE, NOTCH1, HIPK1, PDPK1, PTK6, RPS6KA3, MSN, CSNK2A1, MAP4K5, PRKCD, CRK, ARHGEF4, KALRN, MAP3K20,
IL6ST, MAST2, ROCK1, MAPK3, LIMK1, SPEG, CSNK1A1, PRKAR2B, TGFBR2, CSNK2A3, TSSK3, PIK3R1, SFN, ABL1, MAPK8, CDK13, STK31, YES1, RPS6KC1, TNK2, RIPK1, LATS2, AP2B1, YWHAB, PDGFRB,
AKT3, LYN, RPS6KA4, RPS6KL1, CAMKK1, MAP3K4, CARD8, MAP2K5, PLK1, YWHAG, LRRK2, SORT1, PIK3R4, DAPK3, YWHAH, CAMK2A, NEK8, PDGFRA, CRKL, MEF2A, MAPK6, PRKCI, GRK7, FN1, DCLK2,
SGK1, PPP1CA, PRKCA, YWHAQ, SOCS1, PEAK1, PRKAR2A, MAPK1, ABL2, BMPR2, IKBKB, PTPN11, STAT3, STK11, ROCK2, STAT1, APP, MAST4, DDR2, ATM, PRKAA1, IRAK1, AURKA, PHKG2, SNRK,
TRIB1, PRKCG, ABI1, GRK2, MAP3K10, SIK2, ARRB1, LATS1, GRB10, DMPK, YWHAE, SQSTM1, MMS19, JAK1, GRK5, BRCA1, CSNK1D, TSSK6, ILK, JAK2, RPS6KB1, NCK2, MKNK2, EP300, KIT,
PKN1, ULK2, TRIB3, NUAK1, XRCC5, AAK1, PAK1, TESK1, MAST3, PRKG1, SPTAN1, PRKD3, PRKACA, MAP3K2, STK3, SRC, GRB2, PRKAR1B, AP2A1, MYLK, SH2D2A, CDK2, PPP1CC, MAP3K11, MAP4K1,
MAP3K8, TRAF2, MTOR, AKT1, STK4, CCND1, CDKL2, GRK4, PAK2, LRRK1, CAMKK2, MAP3K7, NEK9, ARRB2, TSSK2, SHC1, KSR1, NEK6, PRKCQ, HIPK3, SRPK2, MAP3K19, BAG3, TOR1AIP1, PPP1R3A,
GSK3B, SOCS3, MAP3K3, PRKX, STK25, MKNK1, YWHAZ, FYN, CSNK1E, TAOK2, GRK1, RPS6KA2, STK40, PRKCB, PAK4, TNNI3K, CAMK2D, NEK3, PRKD1, MARK2, TRIM28, BCAR1, MAP3K1, DYRK1A, CHUK,
PRAG1, STAT5A
